Organism: Candida dubliniensis CD36
Source: Gene Ontology annotations
Aspect: cellular component
Evidence codes: IEA electronic annotation

Genes annotated directly (2):
- CD36_26080 (uncharacterized protein): located in, IEA
- CRN1 (Crn1p): located in, IEA

GO term: endocytic vesicle
A membrane-bounded intracellular vesicle formed by invagination of the plasma membrane around an extracellular substance. Endocytic vesicles fuse with early endosomes to deliver the cargo for further sorting.
Identifier: GO:0030139
Synonyms: endocytotic transport vesicle; endocytotic vesicle
Parent terms: is a cytoplasmic vesicle
